Organism: Candida tropicalis MYA-3404
Source: Gene Ontology annotations
Aspect: cellular component
Evidence codes: IEA electronic annotation

Genes annotated directly: located in, IEA (4):
- CTRG_04098 (mannosylinositol phosphorylceramide synthase regulatory subunit)
- CTRG_05064 (uncharacterized protein)
- GDA1 (guanosine diphosphatase)
- USO1 (Uso1p)

GO term: Golgi membrane
The lipid bilayer surrounding any of the compartments of the Golgi apparatus.
Identifier: GO:0000139
Synonyms: Golgi apparatus membrane
Parent terms: is a bounding membrane of organelle; part of Golgi apparatus
